# hypogonadotropic hypogonadism 16 with or without anosmia

Organism: Rattus norvegicus
Source: Rat Genome Database disease ontology annotations
Evidence codes: ISO sequence orthology

A hypogonadotropic hypogonadism that has material basis in mutation in the SEMA3A gene on chromosome 7, sometimes in association with mutations in other genes.

Genes annotated directly (1):
- Sema3a (semaphorin 3A): ISO from OMIM; ISO from ClinVar PMID:22927827

Identifier: DOID:0090080
Synonyms: HH16; SEMA3A-RELATED CONDITION
Parent terms: is a autosomal dominant disease; is a hypogonadotropic hypogonadism; is a Olfaction Disorders
